positive regulation of microtubule polymerization
Danio rerio, Gene Ontology annotations

Any process that activates or increases the frequency, rate or extent of microtubule polymerization.

Identifier: GO:0031116
Synonyms: up regulation of microtubule polymerization; up-regulation of microtubule polymerization; upregulation of microtubule polymerization
Parent terms: is a positive regulation of microtubule polymerization or depolymerization; is a regulation of microtubule polymerization; is a positive regulation of protein polymerization; is a positive regulation of supramolecular fiber organization
Regulates: positively regulates microtubule polymerization
Aspect: biological process
Evidence codes: IBA biological aspect of ancestor; IGI genetic interaction; IMP mutant phenotype

Genes annotated directly (3):
- clip1a (CAP-GLY domain containing linker protein 1a): acts upstream of or within, IGI with ZFIN:ZDB-MRPHLNO-060301-3, ZFIN:ZDB-MRPHLNO-131112-1 PMID:23955365; IMP PMID:23955365
- zgc:66447 (zgc:66447): involved in, IBA
- slain2 (SLAIN family member 2): involved in, IBA
